decreased protein localization to nucleus during mitosis
Schizosaccharomyces pombe, PomBase single-locus phenotype annotations

A cell phenotype observed in the vegetative growth phase of the life cycle in which the localization of a protein to the nucleus is decreased during mitosis.

Identifier: FYPO:0005672
Synonyms: decreased protein localisation to nucleus during mitosis; decreased protein localization to nucleus during mitosis during vegetative growth; decreased protein localization to nucleus during mitotic nuclear division; reduced protein localization to nucleus during mitosis
Parent terms: is a decreased protein localization to nucleus during vegetative growth
Child terms with annotated genes: decreased protein localization to nucleus, with protein mislocalized to cytoplasm during mitosis (1)

Genes whose perturbation gives this phenotype (1):
- cdc2 (cyclin-dependent protein kinase Cdk1/Cdc2): cdc2-as (amino_acid_mutation, Not assayed or wild type, microscopy) PMID:19696784

Further genes annotated to more specific terms (1):
alp7
